Organism: Arabidopsis thaliana
Source: Gene Ontology annotations
Aspect: biological process
Evidence codes: IDA direct assay

Genes annotated directly (1):
- AT5G14470 (GHMP kinase family protein): involved in, IDA PMID:36464707

GO term: host interaction involved in quorum sensing
A quorum sensing process that is modulated by some interaction with a host cell or organism.
Identifier: GO:0120218
Parent terms: is a quorum sensing
